Gene set: Bone_Marrow-myeloid progenitor
Species: Homo sapiens
Database: Harmonizome dataset Tabula Sapiens Gene-Cell Associations
Description: myeloid progenitor from bone marrow associated with CL_0000049 (Tabula Sapiens)
Set type: cell type
Association: gene-cell type associations by differential expression of gene across cell types
Measurement: gene expression by RNA-seq

Genes (100):
- PRSS57 (serine protease 57)
- DPPA4 (developmental pluripotency associated 4)
- CYTL1 (cytokine like 1)
- SVOPL (SVOP like)
- GFI1B (growth factor independent 1B transcriptional repressor)
- MLC1 (modulator of VRAC current 1)
- FCER1A (Fc epsilon receptor Ia)
- ITGA2B (integrin subunit alpha 2b)
- FAM124B (family with sequence similarity 124 member B)
- ANK1 (ankyrin 1)
- KLF1 (KLF transcription factor 1)
- MFSD2B (MFSD2 lysolipid transporter B, sphingolipid)
- MYB (MYB proto-oncogene, transcription factor)
- SLC10A4 (solute carrier family 10 member 4)
- GP1BA (glycoprotein Ib platelet subunit alpha)
- GATA1 (GATA binding protein 1)
- RFESD (Rieske Fe-S domain containing)
- CRYGD (crystallin gamma D)
- UBE2C (ubiquitin conjugating enzyme E2 C)
- CKAP2L (cytoskeleton associated protein 2L)
- SLC39A3 (solute carrier family 39 member 3)
- GAD1 (glutamate decarboxylase 1)
- ARHGAP11B (Rho GTPase activating protein 11B)
- XRCC2 (X-ray repair cross complementing 2)
- MED12L (mediator complex subunit 12L)
- NT5M (5',3'-nucleotidase, mitochondrial)
- RHAG (Rh associated glycoprotein)
- EMID1 (EMI domain containing 1)
- PRKAR2B (protein kinase cAMP-dependent type II regulatory subunit beta)
- CDT1 (chromatin licensing and DNA replication factor 1)
- FAM178B (family with sequence similarity 178 member B)
- KIF15 (kinesin family member 15)
- IGLL1 (immunoglobulin lambda like polypeptide 1)
- TAL1 (TAL bHLH transcription factor 1, erythroid differentiation factor)
- DNMT3B (DNA methyltransferase 3 beta)
- SMIM1 (small integral membrane protein 1 (Vel blood group))
- DEPDC1B (DEP domain containing 1B)
- NMNAT3 (nicotinamide nucleotide adenylyltransferase 3)
- BRCA1 (BRCA1 DNA repair associated)
- HPDL (4-hydroxyphenylpyruvate dioxygenase like)
- RYR3 (ryanodine receptor 3)
- DSCC1 (DNA replication and sister chromatid cohesion 1)
- LMO2 (LIM domain only 2)
- TFR2 (transferrin receptor 2)
- OIP5 (Opa interacting protein 5)
- PRKG2 (protein kinase cGMP-dependent 2)
- LYL1 (LYL1 basic helix-loop-helix family member)
- HEMGN (hemogen)
- CCNB2 (cyclin B2)
- ADD2 (adducin 2)
- MINPP1 (multiple inositol-polyphosphate phosphatase 1)
- ZNF730 (zinc finger protein 730)
- SYCE2 (synaptonemal complex central element protein 2)
- CNRIP1 (cannabinoid receptor interacting protein 1)
- GCSAML (germinal center associated signaling and motility like)
- TYMS (thymidylate synthetase)
- SMIM10 (small integral membrane protein 10)
- RAB37 (RAB37, member RAS oncogene family)
- ATP6V0A2 (ATPase H+ transporting V0 subunit a2)
- MAD2L1 (mitotic arrest deficient 2 like 1)
- CENPF (centromere protein F)
- POLE2 (DNA polymerase epsilon 2, accessory subunit)
- HTR1F (5-hydroxytryptamine receptor 1F)
- CENPU (centromere protein U)
- LRRC75A (leucine rich repeat containing 75A)
- PSTPIP2 (proline-serine-threonine phosphatase interacting protein 2)
- GMPR (guanosine monophosphate reductase)
- ST8SIA6 (ST8 alpha-N-acetyl-neuraminide alpha-2,8-sialyltransferase 6)
- RAD51 (RAD51 recombinase)
- UROD (uroporphyrinogen decarboxylase)
- CDK6 (cyclin dependent kinase 6)
- NHLRC1 (NHL repeat containing E3 ubiquitin protein ligase 1)
- NDC80 (NDC80 kinetochore complex component)
- ERCC6L (ERCC excision repair 6 like DNA helicase)
- RLN2 (relaxin 2)
- AUNIP (aurora kinase A and ninein interacting protein)
- ATAD5 (ATPase family AAA domain containing 5)
- CENPH (centromere protein H)
- CCDC175 (coiled-coil domain containing 175)
- CDCA8 (cell division cycle associated 8)
- TMPRSS9 (transmembrane serine protease 9)
- CDCA3 (cell division cycle associated 3)
- GINS2 (GINS complex subunit 2)
- FEN1 (flap structure-specific endonuclease 1)
- RHCE (Rh blood group CcEe antigens)
- STMN1 (stathmin 1)
- NFE2 (nuclear factor, erythroid 2)
- TFAP4 (transcription factor AP-4)
- CENPK (centromere protein K)
- PDZD8 (PDZ domain containing 8)
- FANCI (FA complementation group I)
- NKAIN2 (sodium/potassium transporting ATPase interacting 2)
- PLK4 (polo like kinase 4)
- CTSW (cathepsin W)
- RAD51AP1 (RAD51 associated protein 1)
- GDPD1 (glycerophosphodiester phosphodiesterase domain containing 1)
- NCAPG (non-SMC condensin I complex subunit G)
- TOP2A (DNA topoisomerase II alpha)
- CASP3 (caspase 3)
- TRIM58 (tripartite motif containing 58)
